Organism: Homo sapiens
Source: GeneSigDB
Tissue: Stomach
Study organism: Human
Platform: Agilent_Human1A
Source paper: PMID 15958054, Table31

Genes (35):
KLK6 PPP1R14A CTNNB1 ANK3 SERPINE2 S100A4 AKR1C2 CEACAM8 FOS HLA-DRB3 RARRES1 HLA-DRB5 HLA-DRA PON2 KRT19 CYP1B1 STMN3 ADH1B CEACAM6 FABP1 PLAT PROCR CEBPE MKNK2 ADH1C
HLA-DQB1 ADH1A APOC1 TGFBI CEACAM3 AKR1C3 MYC TM4SF4 CRIP1 FKBP1B

Signature: Stomach_Yanagihara05_60genes
Table 3. Genes that show differential expression levels in 58As1 and 58As9 compared with that in HSC-58 cells
